# ERBB signaling pathway

Organism: Drosophila melanogaster
Source: Gene Ontology annotations
Aspect: biological process
Evidence codes: IBA biological aspect of ancestor; IEA electronic annotation

The series of molecular signals initiated by binding of a ligand to a member of the ERBB family of receptor tyrosine kinases on the surface of a cell, and ending with the regulation of a downstream cellular process, e.g. transcription.

Genes annotated directly (2):
- Egfr (Epidermal growth factor receptor): involved in, IEA
- vn (vein): involved in, IBA

Further genes annotated to more specific terms (23):
cic, spi, Dsor1, rl, ttk, Shc, Krn, ave, csw, aop, phyl, drk, cnk, pnt, Zpr1, gro, grk, Raf, ksr, ebi, Ras85D, Vav, Sos

Identifier: GO:0038127
Synonyms: EGF receptor family signaling pathway; ErbB signaling; ERBB signalling pathway
Parent terms: is a cell surface receptor protein tyrosine kinase signaling pathway
Child terms with annotated genes: epidermal growth factor receptor signaling pathway (25)
